Relations of Homo sapiens SRGN in MSigDB transcription factor motif sets, through Pathway Commons

SRGN has its expression controlled by E4F1; ESR1; ETS2; FOXA1; GTF2A1; GTF2A2; MAZ; NR3C1; PGR; SRY.